rectum (part 2 of 3)
Sus scrofa, TISSUES (Jensen lab), experiments channel; confidence from 1 to 5

The terminal part of the intestine from the sigmoid flexure to the anus.

Identifier: BTO:0001158
Parent terms: part of large intestine; part of colorectum
Aspect: BrendaTissueOBO

Genes annotated directly: confidence 0, Array, continued:
TAF13, TAF1A, TAF1B, TAF1D, TAF4B, TAF5, TAF6L, TAF8, TAFA3, TAMALIN, TAMM41, TANC1, TANGO2, TARBP2, TARS1, TASOR2, TATDN1, TATDN3, TBC1D1, TBC1D10A, TBC1D12, TBC1D14, TBC1D17, TBC1D19, TBC1D2,
TBC1D20, TBC1D22A, TBC1D22B, TBC1D2B, TBC1D32, TBC1D8, TBCB, TBCCD1, TBCE, TBK1, TBX15, TBX19, TCAP, TCEAL4, TCEANC2, TCERG1, TCF15, TCF21, TCF23, TCFL5, TCHHL1, TCHP, TCP11L2, TCTN2, TCTN3,
TDRD1, TEFM, TELO2, TENM3, TENT5B, TESK2, TEX2, TEX44, TEX9, TFAP2A, TFE3, TFEB, TFF2, TFIP11, TFPI, TFPT, TFR2, TGDS, TGFB1, TGS1, THAP12, THAP3, THAP4, THAP6, THAP7,
THAP9, THBD, THBS3, THEMIS2, THG1L, THNSL2, THTPA, THUMPD2, THYN1, TIAM1, TIFA, TIGAR, TIMM10B, TIMM22, TIMM29, TIMM8B, TIMP4, TINAGL1, TINF2, TIPE3, TKTL2, TLCD1, TLCD3B, TLE1, TLE2,
TLE3, TLK2, TLL1, TLN2, TLNRD1, TLR6, TLR9, TM4SF18, TMA16, TMC4, TMCC1, TMCC2, TMEM101, TMEM102, TMEM108, TMEM109, TMEM116, TMEM117, TMEM120B, TMEM126B, TMEM132B, TMEM139, TMEM140, TMEM150C, TMEM151B,
TMEM158, TMEM160, TMEM168, TMEM176A, TMEM178B, TMEM185A, TMEM192, TMEM198, TMEM201, TMEM204, TMEM213, TMEM222, TMEM229B, TMEM230, TMEM234, TMEM237, TMEM239, TMEM242, TMEM243, TMEM255B, TMEM26, TMEM42, TMEM44, TMEM51, TMEM79,
TMF1, TMOD2, TMTC4, TMUB2, TNFAIP8, TNFRSF17, TNFRSF18, TNFRSF19, TNFRSF1A, TNFRSF4, TNFSF15, TNIP1, TNIP3, TNNC2, TNNI1, TNPO2, TNS2, TNS4, TOMM20L, TOMM34, TOMM40, TOMM7, TOPORS, TOR1AIP2, TOR2A,
TOR4A, TP53, TP53BP2, TP53I13, TPBG, TPMT, TPRG1L, TPST2, TPT1, TRABD, TRAF2, TRAF3, TRAF7, TRAFD1, TRAIP, TRAP1, TRAPPC11, TRAPPC12, TRAPPC14, TRAPPC2B, TRDN, TREM1, TREX2, TRHDE, TRIM13,
TRIM14, TRIM15, TRIM21, TRIM25, TRIM26, TRIM3, TRIM35, TRIM4, TRIM41, TRIM44, TRIM59, TRIM62, TRIM65, TRIM66, TRIM68, TRIM7, TRIM72, TRIO, TRMO, TRMT10B, TRMT1L, TRMT2B, TRMT9B, TRNAU1AP, TRNT1,
TRPC4, TRPV5, TRUB2, TSC2, TSEN2, TSFM, TSPAN11, TSPAN33, TSPAN6, TSPAN9, TSPO, TSPO2, TSR3, TSSK4, TSTD2, TSTD3, TTBK2, TTC21B, TTC23, TTC24, TTC27, TTC38, TTC39C, TTC4, TTC5,
TTC7A, TTC9, TTC9B, TTF1, TTF2, TTI1, TTI2, TTLL12, TTLL3, TTLL7, TTPAL, TTR, TTYH2, TUB, TUBA8, TUBB1, TUBB2B, TUBE1, TUBGCP2, TUBGCP3, TUBGCP4, TUBGCP5, TUBGCP6, TUFM, TULP4,
TUSC1, TXLNG, TXNDC17, TXNRD3, TYRO3, TYW5, U2AF1L4, UACA, UBA7, UBE2C, UBE2D4, UBE2G2, UBE2L6, UBE2T, UBE2V1, UBE3A, UBN1, UBR7, UBTD1, UBTF, UBXN2A, UBXN8, UCK1, UCP3, UGGT2,
UIMC1, ULK2, UNC119, UNC13B, UNC13D, UNC45B, UNC80, UNK, UPB1, UPF2, UPTI, URB2, URM1, UROD, USB1, USF2, USP10, USP13, USP18, USP19, USP2, USP21, USP28, USP35, USP36,
USP43, USP5, USP54, UTP14A, UTP15, UTP18, UTP20, UTP25, UTP3, UTP6, UTS2, UXT, VAMP1, VANGL1, VANGL2, VARS2, VAT1L, VAV3, VCF1, VDAC1, VENTX, VGLL4, VILL, VIP, VIPAS39,
VIPR2, VPS11, VPS26C, VPS33A, VPS37B, VPS37D, VPS4A, VPS52, VRK2, VRK3, VSTM2A, VTI1B, VWA1, VWA2, VWF, WAP, WASF3, WASHC1, WDCP, WDFY4, WDR11, WDR24, WDR25, WDR3, WDR31,
WDR33, WDR35, WDR37, WDR38, WDR45, WDR46, WDR6, WDR62, WDR72, WDR76, WDR77, WDR87, WDR91, WFDC1, WFDC3, WFDC5, WFIKKN2, WHAMM, WIPI1, WIPI2, WNK2, WNK3, WNT1, WNT10B, WNT4,
WNT5A, WNT5B, WNT7A, WNT9B, WRAP53, WRAP73, WT1, WWC1, XCR1, XIRP2, XKR4, XPA, XPNPEP2, XPNPEP3, XPO4, XRCC1, XRCC3, XRCC6, XRRA1, XYLB, XYLT1, YBX2, YDJC, YEATS4, YKT6,
YLPM1, ZAN, ZBTB1, ZBTB18, ZBTB2, ZBTB24, ZBTB26, ZBTB35, ZBTB37, ZBTB7B, ZBTB8A, ZC2HC1A, ZC3H12C, ZC3H12D, ZC3H4, ZC3H6, ZC3HC1, ZCCHC4, ZCRB1, ZDHHC15, ZDHHC18, ZDHHC23, ZDHHC7, ZEB1, ZER1,
ZFAND2A, ZFHX4, ZFP1, ZFP92, ZFYVE26, ZFYVE27, ZFYVE9, ZIC3, ZMAT1, ZMAT3, ZMAT5, ZNF134, ZNF142, ZNF143, ZNF174, ZNF18, ZNF182, ZNF184, ZNF2, ZNF23, ZNF239, ZNF250, ZNF26, ZNF268, ZNF276,
ZNF277, ZNF283, ZNF287, ZNF335, ZNF34, ZNF346, ZNF354B, ZNF365, ZNF385A, ZNF385B, ZNF395, ZNF423, ZNF428, ZNF449, ZNF45, ZNF451, ZNF467, ZNF48, ZNF511, ZNF512, ZNF514, ZNF518A, ZNF518B, ZNF521, ZNF541,
ZNF572, ZNF582, ZNF613, ZNF624, ZNF629, ZNF641, ZNF648, ZNF655, ZNF662, ZNF671, ZNF674, ZNF684, ZNF687, ZNF689, ZNF697, ZNF7, ZNF70, ZNF711, ZNF740, ZNF76, ZNF770, ZNF777, ZNF787, ZNF789, ZNF79,
ZNF792, ZNF81, ZNF830, ZNF831, ZNF839, ZNG1, ZNHIT6, ZRANB3, ZSCAN26, ZSWIM8, ZUP1, ZW10

Genes annotated directly: confidence 1, Array (4205):
A0A286ZS34_PIG, A0A287ATV8_PIG, A0A287B5Q2_PIG, A0A287BGX5_PIG, A0A5G2QBT0_PIG, A0A5G2QE41_PIG, A0A5G2QED1_PIG, A0A5G2QG23_PIG, A0A5G2QKX6_PIG, A0A5G2R0P8_PIG, A0A5G2RBJ3_PIG, A1CF, AAGAB, AAK1, AAMP, AAR2, AARS1, AASDH, ABCA5, ABCA6, ABCA7, ABCA9, ABCB1, ABCB10, ABCB6,
ABCB8, ABCB9, ABCC1, ABCC3, ABCC5, ABCC9, ABCF3, ABHD12, ABHD13, ABHD17C, ABHD3, ABHD5, ABR, ABRAXAS2, ACAA2, ACACA, ACADS, ACADSB, ACADVL, ACAT1, ACAT2, ACBD3, ACBD5, ACER3, ACIN1,
ACKR3, ACO1, ACOT7, ACOT9, ACP1, ACP2, ACP6, ACSL1, ACSL3, ACSS1, ACSS2, ACSS3, ACTC1, ACTL6A, ACTR1B, ACTR3B, ACTR8, ACVR1, ACVR1B, ACVR2A, ACVR2B, ADAM10, ADAM12, ADAM19, ADAM22,
ADAM7, ADAM9, ADAMTS10, ADAMTS13, ADAMTS15, ADAMTS2, ADAMTS5, ADAMTS6, ADAMTS9, ADAMTSL3, ADAR, ADCK5, ADCY1, ADCY5, ADCY6, ADCY9, ADCYAP1R1, ADD1, ADGB, ADGRA2, ADGRA3, ADGRD1, ADGRG1, ADGRG6, ADGRL1,
ADGRL2, ADGRL3, ADGRL4, ADH5, ADIPOR2, ADK, ADO, ADRA2A, ADSL, ADTRP, AEBP1, AEBP2, AFDN, AFF2, AFG1L, AFG2A, AFTPH, AGA, AGAP1, AGER, AGK, AGL, AGO1, AGO2, AGO4,
AGPAT1, AGPAT2, AGPAT3, AGPAT4, AGPAT5, AGT, AGTR1, AHCTF1, AHCY, AHCYL1, AHI1, AHNAK2, AHR, AIF1, AIFM1, AIFM2, AIG1, AIPL1, AK2, AK4, AKAP10, AKAP12, AKAP7, AKAP9, AKIRIN1,
AKR7A2, AKTIP, ALAS1, ALCAM, ALDH2, ALDH3A2, ALDH6A1, ALDH9A1, ALG13, ALG3, ALG5, ALG6, ALG8, ALKBH5, ALMS1, ALOX5, ALPK1, ALS2, AMOT, AMT, AMZ2, ANAPC1, ANAPC10, ANAPC13, ANAPC16,
ANAPC2, ANAPC4, ANAPC5, ANAPC7, ANGEL1, ANGPTL1, ANGPTL2, ANK2, ANK3, ANKFY1, ANKLE2, ANKRD10, ANKRD13A, ANKRD13C, ANKRD16, ANKRD22, ANKRD27, ANKRD28, ANKRD34C, ANKRD40, ANKRD44, ANKRD49, ANKRD50, ANKRD52, ANKS4B,
ANLN, ANO10, ANO6, ANOS1-2, ANP32A, ANP32E, ANXA1, ANXA6, ANXA7, ANXA8, AOPEP, AP1B1, AP1S1, AP1S2, AP2A1, AP2B1, AP2M1, AP3S2, AP4E1, AP5S1, AP5Z1, APAF1, APBB2, APCDD1L, APEH,
APMAP, APOA1, APOA4, APOBEC1, APOD, APOO, APPBP2, APPL2, AQP5, ARAF, ARAP2, AREL1, ARF5, ARFGEF1, ARFGEF3, ARFIP1, ARG2, ARGLU1, ARHGAP12, ARHGAP17, ARHGAP21, ARHGAP29, ARHGAP31, ARHGAP32, ARHGEF12,
ARHGEF17, ARHGEF2, ARHGEF26, ARHGEF3, ARHGEF38, ARHGEF6, ARID1A, ARID4A, ARID4B, ARID5B, ARIH2, ARL1, ARL14, ARL15, ARL2, ARL6IP5, ARL8B, ARMC1, ARMC9, ARMCX2, ARMCX3, ARMH3, ARNT, ARPC1B, ARPC3,
ARPC5L, ARRB1, ARRB2, ARSA, ARSL, ASAH1, ASAP2, ASB1, ASB13, ASB3, ASB6, ASB7, ASCC1, ASH1L, ASH2L, ASIC1, ASPDH, ASPH, ASPN, ASPNAT, ASS1, ASXL2, ATAD2, ATAD2B, ATE1,
ATF2, ATF3, ATF7, ATG13, ATG2B, ATG3, ATG4C, ATG7, ATIC, ATL2, ATL3, ATN1, ATOSA, ATP11C, ATP13A4, ATP1A4, ATP23, ATP2B3, ATP2B4, ATP2C1, ATP2C2, ATP5F1E, ATP5MC3, ATP5MF, ATP5MG,
ATP5PO, ATP6V0A2, ATP6V0A4, ATP6V0C, ATP6V0D1, ATP6V1B2, ATP6V1C1, ATP6V1D, ATP6V1E1, ATP6V1G2, ATP7A, ATP8A1, ATP9A, ATP9B, ATPAF2, ATRAID, ATRN, ATRNL1, ATXN1L, ATXN3, ATXN7, AUH, AUP1, AURKA, AUTS2,
AVEN, AWN, AZI2, B3GALNT2, B3GALT2, B3GALT5, B3GNT5, B4GALNT1, B4GALNT2, BABAM1, BABAM2, BACE2, BACH1, BAG1, BAG2, BAG3, BAG5, BAIAP2L1, BAIAP2L2, BANK1, BASP1, BAZ1A, BAZ1B, BAZ2A, BBC3,
BCAP31, BCAS3, BCAT1, BCAT2, BCKDK, BCL11B, BCL2L1, BCL2L11, BCL2L13, BCL9, BCL9L, BCLAF3, BCR, BDH2, BDP1, BECN1, BFAR, BGN, BHLHE40, BHLHE41, BICC1, BICRAL, BIN1, BLNK, BLOC1S2,
BLTP1, BLTP3A, BLZF1, BMP2K, BMP5, BMP7, BMS1, BNC2, BNIP2, BNIP3, BOC, BOD1L1, BPIFB2, BPNT1, BRCA1, BRD10, BRD3, BRD4, BRD7, BRICD5, BRIX1, BRK1, BROX, BRPF1, BSCL2,
BSDC1, BTAF1, BTBD1, BTBD3, BTBD8, BTBD9, BTC, BTD, BTG1, BTG3, BTRC, BUD13, BYSL, C11orf52, C11orf54, C12H17orf75, C12orf29, C12orf4, C14H12orf43, C18orf25, C1GALT1, C1GALT1C1, C1orf112, C1orf198, C1orf21,
C1orf210, C1orf74, C1QC, C1QL4, C1QTNF1, C1QTNF2, C1QTNF6, C2, C20orf194, C2CD5, C2orf76, C4A, C5orf15, C5orf24, C5orf30, C6orf89, C7, C7orf25, C8orf37, C8orf82, C9orf72, CA12, CA13, CA2, CAB39,
CAB39L, CABIN1, CABLES1, CACHD1, CACNA2D1, CACNB2, CACNG4, CACNG8, CADM1, CADPS2, CALCOCO1, CALCRL, CAMK1D, CAMK2D, CAMK2G, CAMKK2, CAND1, CAP2, CAPN15, CAPN5, CAPN7, CAPZA1, CARF, CARMIL1, CARNMT1,
CASC3, CASD1, CASP10, CASP3, CASP8AP2, CASTOR1, CASZ1, CATSPER2, CAVIN2, CAVIN3, CBL, CBR4, CBX5, CC2D2A, CCDC125, CCDC127, CCDC14, CCDC149, CCDC39, CCDC43, CCDC47, CCDC50, CCDC66, CCDC71L, CCDC80,
CCDC82, CCDC88C, CCDC90B, CCDC93, CCDC97, CCHCR1, CCL19, CCL21, CCL28, CCL5, CCN1, CCN2, CCN3, CCNB2, CCNC, CCNDBP1, CCNG2, CCNH, CCNK, CCNL2, CCNT1, CCNY, CCPG1, CCRL2, CCSAP,
CCT2, CCT3, CCT4, CCT5, CCT6A, CCT7, CCT8, CD109, CD1D, CD2, CD209, CD276, CD302, CD36, CD37, CD38, CD3D, CD3E, CD3G, CD4, CD44, CD48, CD53, CD58, CD59,
CD63, CD68, CD69, CD79A, CD83, CD84, CD86, CD99L2, CDAN1, CDC14A, CDC25B, CDC26, CDC42BPA, CDC42EP3, CDC42EP4, CDC42SE1, CDC5L, CDC7, CDCA7, CDCA7L, CDCP1, CDH11, CDH13, CDK1, CDK10,
CDK12, CDK13, CDK14, CDK16, CDK18, CDK19, CDK20, CDK2AP1, CDK5RAP2, CDK5RAP3, CDK6, CDK7, CDK8, CDK9, CDKAL1, CDKL5, CDKN1A, CDKN2A, CDKN2B, CDKN2C, CDS1, CDYL, CEACAM18, CEBPA, CEBPD,
CEBPG, CELF2, CELSR1, CENATAC, CENPC, CENPE, CENPF, CENPI, CENPK, CENPM, CENPW, CEP164, CEP192, CEP20, CEP295, CEP350, CEP68, CEP85, CEP95, CERS2, CERS5, CERS6, CES1, CES3, CFAP97,
CFP, CFTR, CGRRF1, CH25H, CHCHD2, CHCHD3, CHD1, CHD1L, CHD2, CHD4, CHD6, CHD8, CHEK1, CHGA, CHI3L1, CHIC1, CHIC2, CHM, CHMP2A, CHMP3, CHMP4B, CHMP4C, CHMP5, CHN2, CHORDC1,
CHPF2, CHPT1, CHST10, CHST11, CHST15, CHST2, CHST3, CHST4, CHSY1, CHUK, CHURC1, CIAO1, CIAO2B, CIB1, CIC, CIDEB, CILK1, CILP, CITED1, CITED2, CKAP2, CKAP2L, CKM, CLASP2, CLCN3,
CLCN5, CLDN1, CLDN11, CLDN3, CLDN4, CLDN5, CLDN7, CLDN8, CLEC16A, CLEC2B, CLEC7A, CLIC5, CLIP1, CLK1, CLK2, CLMN, CLMP, CLN6, CLNS1A, CLPB, CLPTM1, CLPX, CLRN3, CLSTN1, CLU,
CLUH, CMAH, CMAS, CMBL, CMIP, CMKLR1, CMTM6, CMTR1, CNDP1, CNDP2, CNIH1, CNNM2, CNNM3, CNNM4, CNOT11, CNOT2, CNOT3, CNOT4, CNOT7, CNOT8, CNOT9, CNPPD1, CNRIP1, CNST, CNTF,
CNTLN, CNTN4, COA4, COBLL1, COG1, COG2, COG4, COG5, COG6, COG7, COG8, COL11A2, COL12A1, COL14A1, COL18A1, COL21A1, COL22A1, COL2A1, COL4A6, COL8A1, COMMD4, COMMD8, COMT, COP1, COPB2,
COPG2, COPS2, COPS3, COPS4, COPS5, COPZ2, COQ10B, COQ2, COQ4, COQ5, COQ6, COQ9, CORO1C, CORO2A, COX10, COX15, COX17, COX4I1, COX5B, COX6B1, COX7A1, COX7A2, COX7C, CPE, CPEB3,
CPEB4, CPED1, CPLANE1, CPLX1, CPNE1, CPNE8, CPPED1, CPSF6, CPT1B, CPXM2, CRACD, CRACR2A, CRADD, CRAMP1, CRAT, CRB2, CRBN, CREB1, CREB3, CREB5, CREBBP, CREBRF, CREBZF, CREM, CRHR1,
CRISPLD2, CRKL, CRLF3, CRYBG1, CRYGN, CRYL1, CRYZ, CRYZL1, CSDC2, CSF1, CSF2RB, CSF3R, CSGALNACT2, CSNK1G1, CSNK2A2, CSPG4, CSPP1, CSRNP3, CSRP2, CST3, CSTF1, CSTF2T, CSTF3, CTBS, CTDNEP1,
CTDSP2, CTIF, CTNS, CTPS2, CTRC, CTSA, CTSO, CTSV, CTSZ, CTTNBP2NL, CUEDC2, CUL2, CUX2, CWC22, CWC25, CWF19L1, CWF19L2, CWH43, CXADR, CXCL10, CXCL11, CXCL16, CYB561, CYB5A, CYC1,
CYFIP2, CYGB, CYP2A19, CYP2D6, CYP2J34, CYP3A22, CYP4V2, CYP51A1, CYP7B1, CYRIA, CYRIB, CYTH1, CYTH2, CYTH4, CYTIP, CZIB, DAAM1, DAAM2, DAB1, DACT1, DACT2, DAG1, DAGLA, DARS1, DAZAP1,
DBT, DCAF1, DCAF12, DCAF17, DCAF6, DCAF8, DCHS1, DCP1A, DCT, DCTD, DCTN1, DCTN5, DCTPP1, DCUN1D3, DCUN1D5, DDAH1, DDHD1, DDHD2, DDIT3, DDX1, DDX10, DDX18, DDX21, DDX28, DDX3X,
DDX42, DDX47, DDX50, DDX54, DDX60, DECR2, DEDD, DEF8, DEK, DELE1, DENND10, DENND1A, DENND1B, DENND2D, DENND4A, DENND4C, DENND5A, DENND6A, DEPDC5, DERL1, DERL3, DESI1, DESI2, DET1, DGCR2,
DGCR8, DGKH, DGKQ, DHDDS, DHFR, DHRS3, DHRS7, DHRS9, DHTKD1, DHX15, DHX16, DHX32, DHX35, DHX37, DHX57, DIABLO, DIAPH3, DICER1, DIP2B, DIP2C, DIPK1A, DISP1, DIXDC1, DKK2, DLAT,
DLC1, DLD, DLGAP4, DLL1, DLST, DMPK, DMTF1, DMXL2, DNAJA1, DNAJA4, DNAJB11, DNAJB2, DNAJB3, DNAJB4, DNAJB5, DNAJB9, DNAJC1, DNAJC13, DNAJC15, DNAJC21, DNAJC7, DNAJC8, DNASE1L1, DNASE1L3, DNM3,
DNMBP, DNMT3B, DNTTIP2, DOC2A, DOCK1, DOCK10, DOCK5, DOCK7, DOCK9, DOK1, DONSON, DOP1A, DPAGT1, DPCD, DPEP1, DPH5, DPP4, DPP6, DPP7, DPP8, DPP9, DPT, DPY19L3, DPYD, DRAM2,
DRAXIN, DRG1, DROSHA, DSP, DST, DTD1, DTNA, DTNB, DTWD1, DTX3L, DUOX1, DUOXA2, DUSP10, DUSP11, DUSP12, DUSP16, DUSP18, DUSP5, DXO, DYNC1I2, DYNC1LI1, DYNC2H1, DYNLL1, DYNLT1, DYNLT3,
DYRK2, E2F4, EAF2, EAPP, EBAG9, EBF3, EBNA1BP2, EBP, ECE1, ECH1, ECHDC1, ECHDC2, ECI2, ECM1, ECPAS, EDC3, EDC4, EDDM3B, EDEM3, EDF1, EDNRA, EDNRB, EDRF1, EEF1AKMT3, EEF1D,
EEF2, EEFSEC, EEIG2, EFCAB14, EFEMP1, EFHD1, EFL1, EFNA1, EFNB2, EFTUD2, EGFL8, EGFR, EGLN3, EHBP1, EHD1, EHD4, EHF, EHHADH, EHMT2, EIF1, EIF2AK2, EIF2AK3, EIF2B1, EIF2B2, EIF2B5,
EIF2S1, EIF3A, EIF3D, EIF3E, EIF3I, EIF3J, EIF3K, EIF4A3, EIF4E3, EIF4EBP1, EIF5B, ELAPOR1, ELF1, ELF2, ELF3, ELF4, ELL, ELL2, ELMO2, ELN, ELOA, ELOB, ELOVL1, ELP2, ELP3,
EMC1, EMC2, EMC3, EMCN, EMG1, EML4, EMP3, EMSY, EMX2, EN2, ENAH, ENDOD1, ENG, ENO1, ENOPH1, ENPP2, ENPP4, ENSA, ENTPD4, ENTPD5, ENTPD6, ENTPD7, ENTREP1, EP300, EP400,
EPAS1, EPB41, EPB41L1, EPB41L2, EPC1, EPC2, EPDR1, EPG5, EPHA4, EPHA5, EPHA7, EPHB2, EPHB3, EPHX1, EPHX2, EPS8L3, ERBB3, ERBB4, ERC1, ERCC6L2, ERG, ERGIC1, ERGIC3, ERH, ERI2,
ERI3, ERLEC1, ERLIN2, ERMAP, ERMP1, ERO1A, ERO1B, ERP29, ESCO1, ESCO2-2, ESF1, ESRP1, ESYT1, ESYT2, ETFA, ETFB, ETFDH, ETFRF1, ETHE1, ETS1, ETS2, ETV3, EVI2B, EVI5, EXOC5,
EXOC6B, EXOC7, EXOSC10, EXOSC4, EXOSC8, EXOSC9, EXPH5, EXT1, EXTL3, EYA1, EYA3, EZR, F10, F1RIK6_PIG, F1RJS7_PIG, F1RN91_PIG, F1RNZ2_PIG, F1RW79_PIG, F1RXG7_PIG, F1S0K0_PIG, F1S4M2_PIG, F1SCQ0_PIG, F1SDC8_PIG, F1SF13_PIG, F8,
F8A1, FA2H, FAABTP, FABP1, FABP5, FABP6, FADS6, FAF1, FAIM2, FAM102A, FAM114A1, FAM114A2, FAM120A, FAM120B, FAM120C, FAM13A, FAM13C, FAM168A, FAM171A1, FAM171B, FAM174B, FAM177B, FAM185A, FAM199X, FAM204A,
FAM20B, FAM3D, FAM53B, FAM76A, FAM89A, FAM8A1, FANK1, FAP, FAR1, FARP1, FARSB, FASTKD4, FAT3, FAXC, FBH1, FBLN5, FBP2, FBRSL1, FBXL19, FBXL3, FBXL4, FBXO11, FBXO28, FBXO3, FBXO30,
FBXO33, FBXO9, FBXW11, FBXW4, FBXW5, FCER1G, FCF1, FCGR2B, FCHO2, FCHSD2, FCN1, FEN1, FEZ2, FFAR4, FGD1, FGD3, FGD4, FGD6, FGF2, FGFBP1, FGFR1, FGFR1OP2, FGL2, FGR, FHIP1B,
FHL3, FHOD3, FICD, FILIP1L, FIP1L1, FIS1, FITM2, FKBP10, FKBP14, FKBP15, FKBP5, FLNC, FLRT2, FLT1, FLT3, FLVCR1, FMNL2, FMO5, FMR1, FNBP1, FNBP1L, FNDC3A, FOLR2, FOS, FOXA1,
FOXJ3, FOXN2, FOXN4, FOXO1, FOXO4, FOXP2, FOXP3, FOXP4, FRAS1, FRK, FRMD4A, FRMD4B, FRRS1, FRZB, FSD1L, FUCA2, FUNDC1, FUNDC2, FURIN, FUS, FUT8, FXR1, FXYD6, FXYD7, FYRD1,
FYTTD1, FZD4, FZD7, G2E3, GAB2, GABARAPL2, GABBR1, GAK, GAL3ST1, GALE, GALM, GALNS, GALNT1, GALNT10, GALNT12, GALNT18, GALNT2, GALNT3, GALNT7, GALNT8, GALR3, GALT, GAMT, GAN, GAP43,
GAPVD1, GARRE1, GARS1, GART, GAS2L3, GAS7, GATA3, GATA6, GATAD1, GATAD2B, GBA1, GBA2, GBF1, GBP2, GCA, GCC2, GCLC, GCLM, GCN1, GCNT1, GCNT3, GDAP2, GDI2, GFAP, GFM1,
GFRA1, GFUS, GGA1, GGACT, GGCX, GGNBP2, GGTA1, GHRHR, GID8, GIGYF1, GIGYF2, GINM1, GIT2, GK, GK5, GLA, GLB1L, GLB1L2, GLCCI1, GLCE, GLIPR2, GLIS2, GLIS3, GLMN, GLO1,
GLRX5, GLS, GLUD1, GLYCTK, GLYR1, GM2A, GMCL1, GMDS, GMNN, GMPPA, GMPR2, GNA12, GNA14, GNAZ, GNB2, GNB5, GNG10, GNG2, GNL2, GNL3L, GNPTAB, GNPTG, GOLGA1, GOLGA3, GOLGA4,
GOLGB1, GOLIM4, GOLM2, GOLT1B, GOPC, GORASP1, GORASP2, GOSR2, GP1BB, GPAA1, GPAM, GPANK1, GPAT4, GPATCH2, GPATCH2L, GPBP1, GPBP1L1, GPC1, GPC6, GPD2, GPER1, GPHN, GPR107, GPR137B, GPR155,
GPR15LG, GPR160, GPR180, GPR183, GPRASP3, GPS2, GPX4, GPX8, GRAMD1B, GRAMD1C, GRAMD2A, GRB2, GREB1L, GREM1, GRIA3, GRIFIN, GRIPAP1, GRK3, GRN, GRSF1, GRTP1, GSG1L, GSK3A, GSKIP, GSPT1,
GSTA4, GSTCD, GSTK1, GSTM3, GSTO1, GTF2A1, GTF2B, GTF2E2, GTF2I, GTF2IRD1, GTF3C3, GTF3C4, GTF3C5, GTF3C6, GTPBP1, GUCA2B, GUCD1, GUCY1A1, GUCY1B1, GYG1, GYPC, GYS1, GZMA, GZMB, H2AC12,
H2AC20, H2AW, H2AZ1, HACD4, HACE1, HADHA, HADHB, HAMP, HAND2, HAS1, HAUS6, HBB, HBS1L, HCCS, HCFC1R1, HCFC2, HCLS1, HCN3, HDAC2, HDAC4, HDAC5, HDAC6, HDAC7, HDAC9, HDDC3,
HDGF, HDGFL3, HDHD2, HEATR1, HEATR5A, HEATR5B, HEBP1, HEBP2, HECA, HECTD1, HECTD3, HELB, HELLS, HELZ, HEPH, HERC1, HERC2, HERC4, HERC6, HES7, HEXA, HEXD, HEXIM2, HGSNAT, HHAT,
HHEX, HHIP, HHLA2, HIBADH, HIC2, HIF1AN, HIGD2A, HINT1, HIP1, HIP1R, HIRA, HIVEP1, HIVEP2, HK1, HLCS, HLTF, HM13, HMG20A, HMGB1, HMGCL, HMGCS2, HMGXB4, HMOX2, HNF1B, HNF4A,
HNMT, HNRNPAB, HNRNPD, HNRNPH3, HNRNPLL, HOPX, HOXA10, HOXA9, HOXB13, HOXB3, HOXD10, HP, HP1BP3, HPS3, HPSE2, HR, HRH4, HS1BP3, HS2ST1, HS6ST1, HSD11B2, HSD17B10, HSD17B12, HSDL1, HSDL2,
HSF4, HSPA12A, HSPA13, HSPA14, HSPB8, HSPE1, HSPG2, HSPH1, HUS1, HVCN1, HYAL1, HYCC1, HYCC2, HYI, HYOU1, I3L9Z6_PIG, I3LAX9_PIG, I3LBH4_PIG, I3LFU3_PIG, I3LKY7_PIG, IAH1, IARS1, IARS2, IBTK, ICA1,
ICA1L, ICE1, ICE2, IDH3A, IDH3B, IDH3G, IER3IP1, IFI30, IFI44, IFIT2, IFIT5, IFT172, IFT46, IFT52, IFT88, IGF1R, IGF2BP2, IGF2BP3, IGF2R, IGFBP4, IGSF10, IGSF3, IHH, IKBIP, IKBKB,
IKBKE, IKZF2, IKZF4, IKZF5, IL13RA1, IL17B, IL17D, IL17F, IL17RA, IL1R1, IL2RG, IL4R, ILDR1, ILK, IMMT, IMPA1, ING3, ING4, INHA, INIP, INO80, INO80D, INPP4A, INPP4B, INPP5A,
INPP5B, INPP5F, INPP5J, INPPL1, INSIG1, INTS12, INTS14, INTS2, INTS3, INTS4, INTS6, INTS6L, INTS8, INTS9, INVS, IP6K1, IPO11, IPO13, IPO8, IPO9, IQCE, IQSEC1, IRAG1, IRAK1, IRAK2,
IRAK4, IREB2, IRF1, IRF2, IRF3, IRF6, IRF9, IRS1, ISG15, ISLR, ITGA10, ITGA3, ITGA4, ITGA5, ITGA8, ITGA9, ITGAV, ITGB1, ITGB1BP1, ITGB2, ITGB3, ITGB4, ITIH5, ITPK1, ITPR3,
ITPRIP, ITSN1, ITSN2, IVD, IVNS1ABP, IYD, JADE2, JAG1, JAK2, JAM3, JARID2, JAZF1, JCAD, JMJD6, JMJD8, JMY, JPT1, JPT2, JTB, JUP, K7GKB8_PIG, K7GNK3_PIG, K7GSB8_PIG, KALRN, KANK1,
KANSL1, KANSL2, KANSL3, KAT14, KAT6A, KAT6B, KAT7, KATNA1, KATNAL1, KATNIP, KCNA3, KCNC2, KCNIP1, KCNIP2, KCNJ2, KCNJ8, KCNK1, KCNMB1, KCNN3, KCNN4, KCNQ5, KCTD10, KCTD2, KCTD20, KCTD3,
KCTD5, KCTD9, KDELR1, KDELR3, KDM1A, KDM2A, KDM3A, KDM4A, KDM4C, KDM5A, KDM5B, KDM5C, KDM6A, KDM7A, KDR, KHDC4, KHDRBS3, KHNYN, KIAA0930, KIAA1549, KIAA1671, KIAA2013, KIF11, KIF13B, KIF15,
KIF16B, KIF1B, KIF20B, KIF21A, KIF21B, KIF7, KIFAP3, KIRREL1, KITLG, KLF12, KLF13, KLF4, KLF7, KLF8, KLHDC10, KLHDC3, KLHL13, KLHL18, KLHL2, KLHL22, KLHL42, KMT2C, KPNA3, KPNB1, KREMEN1,
KRT18, KTI12, KTN1, KYAT3, L2HGDH, LACC1, LAMA3, LAMA4, LAMB1, LAMB2, LAMTOR1, LAMTOR3, LAMTOR4, LAMTOR5, LANCL2, LARP4, LARP4B, LAS1L, LATS1, LCORL, LCP1, LDAH, LDB1, LDB2, LDB3,
LDLRAP1, LEMD3, LEO1, LEPROT, LGALS1, LGALS7, LGI1, LHB-2, LHFPL1, LHFPL4, LHPP, LIAS, LIFR, LIG3, LIMCH1, LIMD1, LIMK2, LIMS1, LIMS2, LIN54, LIN7C, LIPA, LIPE, LIPH, LITAF,
LMBR1, LMBRD1, LMNA, LMNB2, LMO3, LMO4-2, LMO7, LNX2, LOC100152428, LOC100152710, LOC100152940, LOC100153205, LOC100153340, LOC100153468, LOC100153598, LOC100154128, LOC100154179, LOC100154182, LOC100155572, LOC100156664, LOC100157018, LOC100157955, LOC100511937, LOC100512195, LOC100513346,
LOC100513517, LOC100513889, LOC100514282, LOC100514909, LOC100515534, LOC100515643, LOC100515837, LOC100517129, LOC100518170, LOC100519473, LOC100520273, LOC100520329, LOC100521562, LOC100521688, LOC100522225, LOC100522569, LOC100523244, LOC100523310, LOC100524144, LOC100524431, LOC100524855, LOC100525350, LOC100620521, LOC100622590, LOC100622780,
LOC100623255, LOC100624086, LOC100624149, LOC100624152, LOC100624329, LOC100736566, LOC100737265, LOC100737768, LOC100738642, LOC102158679, LOC102158693, LOC102159861, LOC102162486, LOC102164547, LOC102165849, LOC102166678, LOC106504189, LOC106506400, LOC110255326, LOC110255360, LOC110257159, LOC110257935, LOC110258620, LOC110259080, LONP2,
LONRF3, LOX, LPAR4, LPGAT1, LPIN3, LPP, LRATD2, LRBA, LRCH1, LRCH3, LRCH4, LRIG1, LRIG2, LRIG3, LRP10, LRP6, LRPAP1, LRPPRC, LRR1, LRRC1, LRRC19, LRRC20, LRRC27, LRRC40, LRRC41,
LRRC47, LRRC57, LRRC58, LRRC8A, LRRC8B, LRRCC1, LRRFIP1, LRRK1, LRRN4, LSG1, LSM1, LSM14A, LSM2, LSM6, LSMEM2, LSR, LTA, LTBP1, LTN1, LUC7L3, LUZP1, LXN, LY75, LYN, LYPLA1,
LYST, LYVE1, LYZL6, LZIC, LZTFL1, LZTS1, LZTS2, M6PR, MACC1, MAD2L1, MAD2L1BP, MADCAM1, MADD, MAGED1, MAGI3, MAK16, MALT1, MAML2, MAML3, MAN1A1, MANBAL, MANF, MAP1B, MAP1LC3B, MAP2,
MAP2K4, MAP3K1, MAP3K20, MAP3K21, MAP3K3, MAP3K7, MAP3K9, MAP4K4, MAPDA, MAPK10, MAPK14, MAPK1IP1L, MAPK6, MAPK8, MAPKAPK2, MAPKAPK3, MAPKAPK5, MAPKBP1, MARCHF5, MARCHF6, MARCKS, MARF1, MARK4, MARVELD3, MASTL,
MAT2B, MATN2, MAU2, MAVS, MAZ, MBD2, MBD5, MBIP, MBNL2, MBOAT2, MBP, MBTD1, MBTPS1, MBTPS2, MCAT, MCEE, MCFD2, MCM2, MCM3AP, MCM4, MCM8, MCMBP, MCOLN2, MCRIP2, MCU,
MCUR1, MDM4, MDN1, ME2, MECP2, MED1, MED12, MED12L, MED14, MED15, MED17, MED23, MED9, MEF2A, MEGF6, MEGF9, MEMO1, MEOX2, MERTK, MESD, MET, METAP1, METTL16, METTL25, METTL3,
METTL4, METTL6, METTL9, MEX3A, MFAP3, MFAP5, MFGE8, MFNG, MFSD11, MFSD6, MFSD8, MGA, MGAT5, MGLL, MGMT, MGP, MGST2, MGST3, MIA3, MICAL3, MICU1, MIEF1, MIEN1, MIER1, MIF,
MIF4GD, MIMS2, MINDY1, MINDY3, MINK1, MINPP1, MIOS, MIR105-1, MIR107, MIR1224, MIR124A-2, MIR130B, MIR1343, MIR181A-1, MIR182, MIR185, MIR192, MIR195, MIR210, MIR23A, MIR23B, MIR27A, MIR320, MIR326, MIR338,
MIR342, MIR370, MIR383, MIR503, MIR574, MIR7-2, MIR874, MIR935, MIS18BP1, MITF, MKKS, MKNK1, MKRN1, MLF2, MLLT10, MLLT3, MLXIP, MMP1, MMP14, MMP15, MMP16, MMS19, MMS22L, MMUT, MNAT1,
MOB1B, MON2, MORC2, MORC3, MORN4, MOSPD1, MOSPD2, MOSPD3, MOV10, MPC2, MPDU1, MPDZ, MPHOSPH9, MPP7, MPPE1, MPPED2, MPZL2, MPZL3, MRC1, MRC2, MRM1, MROH1, MRPL1, MRPL13, MRPL14,
MRPL18, MRPL3, MRPL38, MRPL39, MRPL45, MRPL47, MRPL48, MRPL49, MRPL52, MRPL53, MRPS15, MRPS22, MRPS26, MRPS35, MRPS6, MRRF, MRTFB, MSH4, MSI2, MSL2, MSRB3, MST1R, MTA3, MTARC2, MTCH1,
MTERF1, MTERF3, MTF1, MTF2, MTFR1, MTFR1L, MTHFD1, MTHFD2L, MTHFR, MTIF2, MTM1, MTMR1, MTMR10, MTMR11, MTMR3, MTMR7, MTMR9, MTO1, MTPAP, MTR, MTREX, MTSS1, MTSS2, MTUS1, MUC1,
MUC4, MVP, MX1, MX2, MXI1, MYB, MYBL1, MYBL2, MYCBP2, MYD88, MYEF2, MYH1, MYH14, MYH15, MYLK, MYNN, MYO10, MYO1A, MYO1B, MYO1E, MYO5A, MYO5B, MYO5C, MYO6, MYO7B,
MYO9A, MYRIP, MYSM1, N4BP1, N4BP2, NAA10, NAA15, NAA30, NAA35, NAA50, NAA60, NAAA, NAALADL2, NAB2, NABP1, NACC1, NAGK, NAMPT, NAP1L1, NAPG, NASP, NAV1, NAV3, NAXE, NBEAL1,
NBEAL2, NBL1, NCAM1, NCAPD2, NCAPG, NCAPG2, NCBP1, NCBP2, NCBP3, NCEH1, NCK1, NCK2, NCKAP1L, NCL, NCOA2, NCOA4, NCOA5, NCOR2, NCS1, ND6, NDEL1, NDFIP1, NDST2, NDUFA5, NDUFA8,
NDUFA9, NDUFAB1, NDUFAF1, NDUFB2, NDUFB6, NDUFB9, NDUFS1, NDUFS2, NDUFS6, NDUFV3, NECTIN3, NEDD1, NEK1, NEK4, NEK7, NEK9, NELFE, NEMF, NEO1, NES, NFASC, NFATC2, NFKB1, NFKBIA, NFKBIL1,
NFKBIZ, NFS1, NFX1, NFXL1, NFYB, NFYC, NGEF, NGLY1, NHEJ1, NHERF1, NHERF2, NHLRC2, NHS, NHSL1, NIBAN2, NID2, NIF3L1, NIFK, NIN, NIPAL3, NIPBL, NIPSNAP1, NIT1, NKAPD1, NKD1,
NKG7, NKRF, NLK, NLN, NLRC5, NLRP12, NMD3, NME1, NME4, NME6, NME7, NMT1, NNAT, NNT, NOC3L, NOL11, NOL12, NOL3, NOL4L, NOM1, NONO, NOP10, NOP53, NOS2, NOTCH2,
NOTCH4, NOVA1, NOVA2, NPC1, NPC2, NPEPL1, NPEPPS, NPL, NPPC, NPR1, NQO1, NQO2, NR1D1, NR1D2, NR2C2, NR4A3, NRARP, NRBF2, NRBP1, NRDC, NREP, NRF1, NRM, NRROS, NRSN2,
NSD2, NSDHL, NSF, NSL1, NSUN2, NT5C, NT5C2, NT5DC2, NT5E, NTAN1, NTN1, NTRK2, NTRK3, NUAK1, NUBP1, NUCB1, NUDCD1, NUDT21, NUMA1, NUP133, NUP153, NUP155, NUP205, NUP210, NUP214,
NUP42, NUP50, NUP54, NUP85, NUP98, NUS1, NXF1, NXN, NXT2, OAF, OAS1, OAT, OBI1, OBSL1, OCRL, ODF2L, ODR4, OFD1, OGDH, OGFOD1, OGFOD2, OGFRL1, OGN, OGT, OIP5,
OLFM1, OLFML2A, OLFML3, OMD, OPA1, OPHN1, OPTN, OR13G1, OR51E1, ORAI3, ORC3, ORC4, ORMDL1, ORMDL2, ORMDL3, OSBPL1A, OSBPL3, OSMR, OSTC, OSTF1, OSTM1, OTOP2, OTUD4, OTUD5, OTULINL,
OXA1L, OXCT1, OXR1, P2RX2, P2RX5, P2RY1, P2RY12, P2RY13, P2RY14, P3H2, P4HA2, P4HA3, PA2G4, PABIR2, PABPC1L, PABPC4, PABPN1L, PACSIN2, PAF1, PAFAH1B2, PAFAH2, PAG1, PAK6, PALS1, PAN2,
PAN3, PANK1, PANK2, PANK3, PANK4, PAPOLG, PAPPA, PAQR5, PARD3B, PARD6B, PARK7, PARL, PARN, PARP1, PARP11, PARP12, PARP16, PARP2, PARP3, PARP4, PARP8, PAX2, PAXBP1, PBK, PBX3
